GO term: adenine transport
Species: Arabidopsis thaliana
Database: Gene Ontology annotations
Description: The directed movement of adenine, 6-aminopurine, into, out of or within a cell, or between cells, by means of some agent such as a transporter or pore.
Identifier: GO:0015853
Synonyms: adenine transmembrane transport
Parent terms: is a purine nucleobase transport
Child terms with annotated genes: adenine import across plasma membrane (2)
Aspect: biological process
Evidence codes: IBA biological aspect of ancestor; IMP mutant phenotype

Genes annotated directly (2):
- AZG1 (AZA-guanine resistant1): involved in, IMP PMID:19121308; IBA
- AZG2 (Xanthine/uracil permease family protein): involved in, IMP PMID:19121308; IBA

Further genes annotated to more specific terms (2):
- NAT12 (nucleobase-ascorbate transporter 12)
- PDE135 (Xanthine/uracil permease family protein)
